Organism: Homo sapiens
Source: RegNetwork

Targets (1):
HOXC8

Regulator: HOMEZ (homeobox and leucine zipper encoding)
